Organism: Homo sapiens
Source: Enrichr library COMPARTMENTS Curated 2025
Set type: proteins located in a subcellular compartment
Resource: https://compartments.jensenlab.org/Search

Genes (1000):
AQP8, DNAJB13, ACE2, GNAT1, GALR3, CIMIP2B, ENKUR, PKD2L1, KCNU1, CEP164, UBXN10, CABCOCO1, COPA, RSPH10B, AGBL2, CDH13, PLEKHH2, DUSP22, PDE4C, ABCA7, FRMPD4, RTTN, BRWD1, CTTN, CEP131,
TBC1D10C, SLITRK2, DSCAM, TRAPPC4, SLC7A5, BBIP1, SLC9A5, CATSPERE, EFCAB9, TBC1D21, PRCD, ERC1, SLC38A7, TENM1, RSPH3, PHYH, AK8, CTNNA2, PLCG1, ODF2L, VIL1, CEACAM16, RTN4R, SSH1, ASAP3,
VASP, GK2, CABP4, DISC1, TBC1D31, CNTN6, CEP20, PALLD, DRC10, GPR161, SNTG1, SPEF1, GUCA1B, PARD3, BBS9, ARPIN-AP3S2, CFAP69, TMEM67, DBN1, DRD1, ROPN1B, DNAL1, CDC14A, IL4I1, CIB2,
TBATA, CEP19, GARS1, BASP1, LIMA1, NME3, ARF4, SLC12A5, NCOA3, TULP3, IFT74, EIF4EBP2, PRKN, CYP46A1, TSC22D4, IFT140, NTRK2, PLCE1, CFAP157, CCDC40, TEDC1, GRXCR1, TM4SF19, PDLIM4, SIRT2,
ZNF385A, SLC17A3, MYO6, DAGLA, SRGAP2, FGD3, CALB1, ARPC2, LRRTM1, DCDC2, ARPC3, NME2, CFAP53, LRP2, FCHSD2, PRKAR1B, PGAM4, AZIN2, ANGPT1, LNX1, APBB2, CCDC66, SEPTIN12, RGS14, RIPK2,
GCH1, NEK8, OPN4, CORIN, PINK1, RAPGEF3, CFAP73, CFAP65, PPP2R1A, ODAD2, DLG5, ALPK1, WWC1, PIP5K1C, SETX, ARHGEF15, P4HB, NHS, MYLK, DYNLRB2, CARMIL2, PKN1, ITGA5, DRC4, KCNK4,
RPL28, CLN3, FSCN3, RINL, PDZK1, ARL6, FARP1, IRGC, CEP128, TENM2, RHOD, DDN, JADE1, TUBB4A, BAIAP2, MYADM, MCRS1, DIP2B, RPS3, PPEF2, TTBK2, ATP1B3, PDGFRA, RAB17, RSPH1,
DRD5, NME1, SKOR1, IQCE, CASP8, INPP5K, CXADR, DAW1, SDC3, FERMT1, APBA1, TSPEAR, CFAP126, NTF3, PTPRQ, SLC22A12, CCDC68, KIF19, GPHN, SCIMP, CLDN11, FANK1, RPGR, CEP78, DZIP1,
TENM4, GHSR, PRKCA, CATSPERQ, ABLIM3, NPY2R, DNAI2, PTPRM, TBCC, SLC20A2, EFCAB6, CDHR2, SLC25A23, PRKACB, DRC1, NRP1, TOMM20, C2CD5, PDE6D, PROC, MYH9, SPATA13, TMEM87A, BSG, SLC2A13,
PLEK, ESPNL, EFHC2, CEP126, ITGB3, RAC2, GUCA1C, ANK3, ANKS4B, CNIH2, CUBN, MORN5, NHERF1, TTLL1, CCSAP, RNASEH1, HTR7, PTPN9, B4GALT1, RABGAP1L, RTN1, TMEM108, AGBL4, TOR1A, FMNL1,
NSG2, TACR2, CAMSAP3, NFIB, CCDC172, PIEZO2, PTPRS, RTN4RL2, AKT1, ATP2B3, PPP1R9A, CDK6, DAB2IP, SH3BP1, SPATA19, TCP11, NEURL1, STMN1, HVCN1, MTSS1, PLXND1, NR1D1, HYAL2, CALML4, RASGRF1,
CIMIP2A, EHD1, CPEB3, ROCK1, FZD4, ADGRL3, LYAR, PSD2, CIMIP2C, CABYR, STAT1, PIK3C3, CDC42BPA, EPS8L1, CEP162, FGD2, DHRS3, WRAP73, GRK1, KIF3C, EPHB2, ODAD1, GPER1, STX1A, CABS1,
AVIL, GRIA1, POC5, PRKACG, MARK4, SYAP1, PDPN, CFAP20, TCTN2, TTC23, MTMR14, PKN2, SHTN1, VDAC2, TOGARAM1, B9D1, SLC30A3, KIF21A, CSNK1D, CUL3, DCX, RAB35, DZIP1L, CYBRD1, FLOT2,
ANKRD24, CDHR5, GABRG2, MARK2, SACS, IFIT5, CLASP2, PEX6, ABHD2, SMN1, GABARAP, CYS1, HTR2C, LRRC23, PTCH1, PIEZO1, DAG1, L1CAM, TCTN3, CCDC88A, PHPT1, ITGA3, RNF6, APBB1, SLC5A1,
RGS12, SYNE2, AAK1, CFAP210, NEFL, S100A11, GRM7, ALDH1A1, APPL2, PRKCG, ATP7A, ATOH7, SLC6A4, CATSPER1, DHX36, LGI3, CCDC178, EPHA7, HYLS1, TPRG1L, IFT22, LUZP1, SUFU, RGS8, GLMN,
PACSIN1, FSCN1, CDH2, MAGI2, RAB25, CLCN2, EPS8, CCDC42, CLU, ABLIM1, AKT2, SLC12A2, SLC34A3, SIPA1L1, CLIC4, CD302, DOCK7, EZR, SEPTIN4, DIP2A, KISS1R, TSSK1B, ODAD4, SDF4, MYO3A,
GNAT2, UNC5C, DPP4, CAMK2D, ATF4, PPT1, GPR157, CEP83, OLFM1, LYZL4, PIK3R4, SLC26A8, ACAD9, DAAM1, PIP5K1B, TUBB4B, ATP6V1B1, SELPLG, TTLL8, SLC6A3, IFT43, DGKI, CBL, TPRN, USP50,
ARF6, UNC13A, SLC26A4, DST, CFAP410, MSN, NME7, TTC29, EFHB, ERC2, PDPK1, SLC9B1, SLC26A6, MYO1A, SLC4A8, RSPH10B2, MOSMO, MINDY4, FKBP4, DNAI4, ADGRB1, SEPTIN2, ZFYVE27, QRICH2, MYO7B,
CLXN, CFAP43, RP1L1, FLOT1, BRK1, CFAP46, FGD1, LAPTM4B, CCR6, CETN1, ATCAY, SH3BGRL3, ACADM, RAB27A, WASF2, DYNC2I1, TBC1D10A, OXCT2, ACAP2, CFAP74, SEPTIN6, DCDC2C, CEP89, DYNLL1, F2RL1,
FLCN, STRN3, ATP6V0A4, AMIGO1, ARFGEF2, KPNA1, AHI1, CPNE6, INPP5A, FLRT3, S100P, KIF27, KIF2A, ELOVL5, ADGRG1, PPP1R16B, MLPH, BCAR1, SLC17A6, PLEKHA1, CFAP206, RABEP2, MARK3, STAU2, KCND2,
ATP1B1, GAP43, USP9X, RSPH14, GLI1, SNX9, EHD3, ELAVL4, GARIN2, CORO1A, GNA12, KIAA1549, TEDC2, RAB39B, RPS6, CFAP61, SPAST, PSD4, EVL, SPEF2, CHRNB4, STRC, CEP290, FER, SLC3A1,
CORO1B, SRCIN1, FRMD7, IQGAP2, TUB, CDK10, PRKAR2A, DNM3, TMEM17, NEDD4, GLI2, ADCY5, ICAM2, LOXHD1, EFCAB7, RABL2B, PXDN, TESC, CLRN1, DLC1, PACRG, ANXA1, ANKS1B, GLE1, ESPN,
RAPGEF2, ATG16L1, DUSP21, USH1G, DOCK4, SAXO4, TBC1D30, PRNP, CFAP91, PDE6H, KCNB2, EPHA2, PTPRN, SPACA3, NPFFR1, SSX1, ENKD1, RIPOR2, HEPACAM, ARC, SPOCK1, DOCK10, GRK4, PHACTR4, ANK1,
TXNDC15, CEP170, GALR2, FAM161A, PALM, NPFF, KNDC1, SPATA33, ITLN1, SARM1, TANC2, SH3YL1, B9D2, KCNC1, MYOC, BMX, ENPP7, DBNL, PSMB4, RAP1A, SYNDIG1, POC1A, ARL3, DNER, ZNF804A,
TOPORS, RNF7, FAM89B, CDC45, SCYL3, SCNN1A, PICK1, CADPS2, RORA, AMOT, BBS4, SYTL1, ARHGAP35, VPS72, ABCA4, PPFIA2, CNGA4, NCMAP, MKS1, PLS1, DNAH5, SLC1A2, CBLIF, ZC3H14, CARMIL1,
PANX1, KCNA1, FMR1, MAPK8IP3, GRIK3, GPR179, VCAM1, PTPN23, SH3RF1, MTSS2, VAMP7, TCTN1, PTGS2, GPNMB, PPP3CA, SLC7A8, ULK3, SLC34A1, FGD4, HAVCR1, CRHBP, USP26, CFAP119, GRK7, GLRA1,
BRINP1, INVS, EPHA5, PTK6, PODXL, SEPTIN9, AKAP14, CCDC61, SSNA1, KIF13B, POC1B, SNAP29, SLC9A3, KLC1, ADAM22, CFAP100, GABRR1, EFHC1, DYDC1, CCDC120, PRKAR1A, SEMA6A, TEKTL1, RRP7A, TSC1,
PSD3, MYOZ1, ARMC9, PEX19, GIGYF2, SLC26A3, KIF3A, HTR3E, CHRNA6, GUCY2D, NRSN1, SPAG8, TEKT4, CIBAR1, VSTM5, TNPO1, RD3, UTRN, MAGED4, CCDC170, CFAP45, TMC2, PTPRU, BBOF1, FBXO7,
DNAAF11, UBB, ATG5, SLC9B2, TACR3, SLC9A1, JCAD, KIRREL3, SYP, CD36, KIF9, ANLN, DPYSL3, GCHFR, APP, PDZD2, RAB10, NCDN, ELFN1, JAM3, SLC17A4, CHRM4, SLC4A10, GRIN3A, TTC21B,
TTLL6, CFAP54, KIF7, CYLD, CYRIB, DNAAF1, DTNBP1, CATSPERD, CPT1C, ACTR3, STMN2, TAS2R43, PEAR1, CACNA1A, PLCG2, DEFB1, TPPP2, RBM3, RSPH9, TMEM222, CHRM2, NLGN4X, TMEM138, DVL1, FFAR4,
SEPTIN7, PTCHD1, FHOD1, CAPN2, FLRT1, MLF1, CC2D2A, APOD, ITGAV, SEL1L2, GRM5, WDR35, SEPTIN14, PLK2, CNKSR3, STX2, KIF18A, KCNK2, ARHGEF6, DRC5, MYO9A, RHOA, DNAH11, GPM6A, LRRK2,
AUTS2, LAMP5, SPA17, ANG, ALS2, ACTN1, RPGRIP1, CCDC146, TEKT2, CCDC34, CRIPT, CATSPER4, PCDH11Y, GPR83, CPLANE2, TMC1, TEKT5, PLEK2, GPR19, GNB1, CORO1C, HHIP, EPS8L2, RDX, ATP13A2,
ROPN1L, CSNK1A1, DNAH1, RACK1, PTPRC, S100B, PRKAR2B, TMEM107, ERICH3, CYFIP1, PKHD1, GNGT1, SCLT1, PDGFA, ODF2, WDR11, DYNLRB1, SSTR1, ATG7, MAP1LC3B, S100A6, CIMAP3, SLC39A6, SLC1A1, TTLL3,
TUBA1A, HDAC6, TMEM185A, TMEM237, ATXN10, TOX4, RAB3IP, ABCG2, ZDHHC12, PTPN13, FGF13, UNC5A, ARHGAP24, NSMF, TMEM231, GLRA3, DYNLT4, CFAP300, CNTRL, FHDC1, TEK, SEMA3A, ARFIP2, MED12, ENTR1,
IQCJ-SCHIP1, DNAH9, CATSPERT, ATP2B4, ARL4C, CTTNBP2, SHISA9, ARHGEF7, ROBO2, FLACC1, RAB15, GRK2, CILK1, MKLN1, PI4K2A, GHRL, ANTXR1, CST11, NGF, KITLG, KCNAB2, FUZ, PSEN1, MYO5A, SLC6A19,
FBXL15, DRC9, C4A, IQGAP1, DGKZ, CT55, RIBC2, DMTN, LIMK1, RIBC1, TEKT1, BNIP3, GPR88, RNF40, KCNC3, FZR1, MICALL2, RAB13, GABRA1, DNM2, SMN2, UCMA, TACR1, SLC38A4, ADGRL1,
SCN1B, SORD, CIMIP4, ZMYND12, GLI3, HYAL3, TEKT3, FGD6, TBC1D7, EEF1A1, CAMSAP2, CATSPERZ, CDC42BPB, MPST, SPAG6, DYNLL2, INPP5E, KIF3B, MACF1, TSSK3, PRRT2, AMBRA1, SOD1, SYNJ1, ZPR1,
CROCC, ALCAM, CDKL1, BDNF, SSX2IP, ADCY2, STX4, UMOD, FSIP2, PARVB, PIP5K1A, OTX2, FAM107A, TSSK6, SLC7A9, SLC34A2, MOK, AMN, KPTN, EGFR, AKAP3, ARHGAP18, CA4, AKAP4, ARHGEF2,
KIAA0586, NEDD9, MTM1, AURKA, RAB28, IGHMBP2, PLPPR1, NSG1, WBP2NL, AOC3, PGAP1, FGD5, ANKS1A, RGS9BP, MARK1, SLC43A1, TRIM9, SGCE, CNGA1, PKD1, SAXO1, SNX5, TMEM266, RHOC, CD44,
ATP1A3, ITGB1BP1, KCNE3, TGFB2, TAPT1, CEP250, NAPEPLD, KANK1, CCDC181, CFAP251, RIGI, CEP41, GUCA1ANB-GUCA1A, MAPK15, GUCY2F, MROH2B, APPL1, NF1, CLASP1, ATG14, TRPV4, SLC22A5, APOE, KNSTRN, CFAP77

Gene set: CELL PROJECTION
